Relations of Homo sapiens MT-ND4 in curated interaction databases, through Pathway Commons

MT-ND4 interacts with ABHD16A (HPRD) [PMID 14667819]; ADGRE5 (BioGRID) [PMID 33961781]; APC (BioGRID) [PMID 20936779]; ASPH (BioGRID) [PMID 33961781]; ATM (IntAct/BioGRID) [PMID 25640309]; ATP13A3 (BioGRID) [PMID 33961781]; ATP5PF (BioGRID) [PMID 33961781]; CCR6 (BioGRID) [PMID 33961781]; CRELD1 (BioGRID) [PMID 33961781]; CTCF (IntAct/BioGRID) [PMID 24725430]; DNAJC30 (BioGRID) [PMID 33961781]; DVL2 (BioGRID) [PMID 34299191]; ECSIT (IntAct/BioGRID) [PMID 24344204, 26186194, 28514442, 33961781]; EMP3 (BioGRID) [PMID 33961781]; EXTL3 (BioGRID) [PMID 33961781]; FFAR1 (BioGRID) [PMID 33961781]; FPR2 (IntAct/BioGRID) [PMID 28514442]; FUT1 (BioGRID) [PMID 33961781]; GHITM (BioGRID) [PMID 33961781]; GJA8 (BioGRID) [PMID 33961781]; GOLGA7 (BioGRID) [PMID 33961781]; GPR17 (BioGRID) [PMID 33961781]; GPR35 (BioGRID) [PMID 33961781]; GRB2 (IntAct/BioGRID) [PMID 20936779]; HSCB (IntAct/BioGRID) [PMID 28380382].
MT-ND4 interacts with IMMP1L (IntAct/BioGRID) [PMID 31617661]; IMMP2L (IntAct/BioGRID) [PMID 31617661]; LIG4 (BioGRID) [PMID 22990118]; LPAR1 (IntAct/BioGRID) [PMID 28514442]; MRPL18 (BioGRID) [PMID 33961781]; MT-ND1 (IntAct) [PMID 19688755]; NDUFA1 (BioGRID) [PMID 33961781]; NDUFA10 (IntAct) [PMID 19688755]; NDUFA11 (IntAct/BioGRID) [PMID 19688755, 24344204]; NDUFA12 (IntAct) [PMID 19688755]; NDUFA13 (IntAct/BioGRID) [PMID 19688755, 28514442, 33961781]; NDUFA2 (IntAct) [PMID 19688755]; NDUFA4 (IntAct) [PMID 19688755]; NDUFA5 (IntAct) [PMID 19688755]; NDUFA6 (IntAct) [PMID 12611891, 19688755]; NDUFA7 (IntAct/BioGRID) [PMID 19688755, 33961781]; NDUFA8 (IntAct/BioGRID) [PMID 19688755, 26186194, 28514442, 33961781]; NDUFA9 (IntAct/BioGRID) [PMID 19688755, 33961781]; NDUFAF4 (BioGRID) [PMID 33961781]; NDUFB10 (IntAct) [PMID 19688755]; NDUFB11 (IntAct/BioGRID) [PMID 19688755, 28514442, 33961781]; NDUFB3 (IntAct/BioGRID) [PMID 19688755, 33961781]; NDUFB5 (IntAct/BioGRID) [PMID 19688755, 28514442, 33961781]; NDUFB7 (IntAct/BioGRID) [PMID 19688755, 33961781]; NDUFB8 (IntAct) [PMID 19688755].
MT-ND4 interacts with NDUFB9 (IntAct) [PMID 19688755]; NDUFC2 (IntAct/BioGRID) [PMID 19688755, 33961781]; NDUFS1 (IntAct) [PMID 19688755]; NDUFS2 (IntAct) [PMID 19688755]; NDUFS3 (IntAct/BioGRID) [PMID 19688755, 26186194, 28514442, 33961781]; NDUFS4 (IntAct/BioGRID) [PMID 19688755, 24344204]; NDUFS5 (IntAct/BioGRID) [PMID 19688755, 24344204, 33961781]; NDUFS6 (IntAct/BioGRID) [PMID 19688755, 24344204, 28514442, 33961781]; NDUFS7 (IntAct/BioGRID) [PMID 19688755, 28514442, 33961781]; NDUFS8 (IntAct) [PMID 19688755]; NDUFV1 (IntAct) [PMID 19688755]; NDUFV2 (IntAct/BioGRID) [PMID 19688755, 33961781]; NDUFV3 (IntAct/BioGRID) [PMID 19688755, 33961781]; NIPAL1 (BioGRID) [PMID 33961781]; NKX3-1 (BioGRID) [PMID 18816836]; OMA1 (IntAct/BioGRID) [PMID 31617661]; PARK7 (BioGRID) [PMID 18626009]; PARL (IntAct/BioGRID) [PMID 31617661]; POMK (IntAct/BioGRID) [PMID 28514442]; PRNP (BioGRID) [PMID 36543142]; RAC1 (IntAct/BioGRID) [PMID 31980649]; RNF123 (BioGRID) [PMID 29676528]; SLC22A4 (BioGRID) [PMID 33961781]; SP1 (IntAct) [PMID 10976766]; SPPL2B (BioGRID) [PMID 33961781].
MT-ND4 interacts with SYVN1 (BioGRID) [PMID 31056421]; TACR1 (IntAct/BioGRID) [PMID 28514442]; TIMMDC1 (IntAct/BioGRID) [PMID 24344204]; TRIM25 (BioGRID) [PMID 29117863]; TRIM67 (BioGRID) [PMID 36215168]; VIPR1 (BioGRID) [PMID 33961781]; VIPR2 (IntAct/BioGRID) [PMID 28514442, 33961781]; YIPF3 (IntAct/BioGRID) [PMID 28514442, 33961781]; ZNF16 (IntAct) [PMID 21874239].
MT-ND4 is affected by FAD (IntAct) [PMID 14681455, 16756485, 16828051, 24344204, 30030361]; FMN(3-) (IntAct) [PMID 14681455, 16756485, 16828051, 24344204, 30030361]; Fe2S2 iron-sulfur cluster (IntAct) [PMID 14681455, 16756485, 16828051, 24344204, 30030361]; Fe4S4 iron-sulfur cluster (IntAct) [PMID 14681455, 16756485, 16828051, 24344204, 30030361]; iron-sulfur cluster (IntAct) [PMID 14681455, 16756485, 16828051, 24344204, 30030361].
MT-ND4 is in a complex with MT-ND1 (IntAct) [PMID 14681455, 16756485, 16828051, 24344204, 30030361]; MT-ND2 (IntAct) [PMID 14681455, 16756485, 16828051, 24344204, 30030361]; MT-ND3 (IntAct) [PMID 14681455, 16756485, 16828051, 24344204, 30030361]; MT-ND4L (IntAct) [PMID 14681455, 16756485, 16828051, 24344204, 30030361]; MT-ND5 (IntAct/CORUM) [PMID 14681455, 15317750, 16756485, 16828051, 24344204, 30030361]; MT-ND6 (IntAct) [PMID 14681455, 16756485, 16828051, 24344204, 30030361]; NDUFA1 (IntAct) [PMID 14681455, 16756485, 16828051, 24344204, 30030361]; NDUFA10 (IntAct) [PMID 14681455, 16756485, 16828051, 24344204, 30030361]; NDUFA11 (IntAct) [PMID 14681455, 16756485, 16828051, 24344204, 30030361]; NDUFA12 (IntAct) [PMID 14681455, 16756485, 16828051, 24344204, 30030361]; NDUFA13 (IntAct) [PMID 14681455, 16756485, 16828051, 24344204, 30030361]; NDUFA2 (IntAct) [PMID 14681455, 16756485, 16828051, 24344204, 30030361]; NDUFA3 (IntAct) [PMID 14681455, 16756485, 16828051, 24344204, 30030361]; NDUFA4 (CORUM) [PMID 15317750]; NDUFA5 (IntAct) [PMID 14681455, 16756485, 16828051, 24344204, 30030361]; NDUFA6 (IntAct) [PMID 14681455, 16756485, 16828051, 24344204, 30030361]; NDUFA7 (IntAct) [PMID 14681455, 16756485, 16828051, 24344204, 30030361]; NDUFA8 (IntAct) [PMID 14681455, 16756485, 16828051, 24344204, 30030361]; NDUFA9 (IntAct) [PMID 14681455, 16756485, 16828051, 24344204, 30030361]; NDUFAB1 (IntAct/CORUM) [PMID 14681455, 15317750, 16756485, 16828051, 24344204, 30030361]; NDUFB1 (IntAct/CORUM) [PMID 14681455, 15317750, 16756485, 16828051, 24344204, 30030361]; NDUFB10 (IntAct/CORUM) [PMID 14681455, 15317750, 16756485, 16828051, 24344204, 30030361]; NDUFB11 (IntAct/CORUM) [PMID 14681455, 15317750, 16756485, 16828051, 24344204, 30030361]; NDUFB2 (IntAct/CORUM) [PMID 14681455, 15317750, 16756485, 16828051, 24344204, 30030361]; NDUFB3 (IntAct/CORUM) [PMID 14681455, 15317750, 16756485, 16828051, 24344204, 30030361].
MT-ND4 is in a complex with NDUFB4 (IntAct/CORUM) [PMID 14681455, 15317750, 16756485, 16828051, 24344204, 30030361]; NDUFB5 (IntAct/CORUM) [PMID 14681455, 15317750, 16756485, 16828051, 24344204, 30030361]; NDUFB6 (IntAct/CORUM) [PMID 14681455, 15317750, 16756485, 16828051, 24344204, 30030361]; NDUFB7 (IntAct/CORUM) [PMID 14681455, 15317750, 16756485, 16828051, 24344204, 30030361]; NDUFB8 (IntAct/CORUM) [PMID 14681455, 15317750, 16756485, 16828051, 24344204, 30030361]; NDUFB9 (IntAct/CORUM) [PMID 14681455, 15317750, 16756485, 16828051, 24344204, 30030361]; NDUFC1 (IntAct) [PMID 14681455, 16756485, 16828051, 24344204, 30030361]; NDUFC2 (IntAct/CORUM) [PMID 14681455, 15317750, 16756485, 16828051, 24344204, 30030361]; NDUFS1 (IntAct) [PMID 14681455, 16756485, 16828051, 24344204, 30030361]; NDUFS2 (IntAct) [PMID 14681455, 16756485, 16828051, 24344204, 30030361]; NDUFS3 (IntAct) [PMID 14681455, 16756485, 16828051, 24344204, 30030361]; NDUFS4 (IntAct) [PMID 14681455, 16756485, 16828051, 24344204, 30030361]; NDUFS5 (IntAct) [PMID 14681455, 16756485, 16828051, 24344204, 30030361]; NDUFS6 (IntAct) [PMID 14681455, 16756485, 16828051, 24344204, 30030361]; NDUFS7 (IntAct) [PMID 14681455, 16756485, 16828051, 24344204, 30030361]; NDUFS8 (IntAct) [PMID 14681455, 16756485, 16828051, 24344204, 30030361]; NDUFV1 (IntAct) [PMID 14681455, 16756485, 16828051, 24344204, 30030361]; NDUFV2 (IntAct) [PMID 14681455, 16756485, 16828051, 24344204, 30030361]; NDUFV3 (IntAct) [PMID 14681455, 16756485, 16828051, 24344204, 30030361].